PAM16 (Homo sapiens): relations recorded in curated interaction databases

PAM16 interacts with ACAD9 (BioGRID) [PMID 32877691]; ACTB (BioGRID) [PMID 31536960]; AFG3L2 (BioGRID) [PMID 33961781]; ANTXR1 (BioGRID) [PMID 26186194]; AQP3 (BioGRID) [PMID 33961781]; ARL6IP1 (IntAct/BioGRID) [PMID 25416956]; ATG9A (BioGRID) [PMID 34369648]; ATP5F1A (BioGRID) [PMID 31536960]; ATP5MK (BioGRID) [PMID 31536960]; ATP5PO (BioGRID) [PMID 31536960]; AUH (BioGRID) [PMID 32877691]; BCAP31 (BioGRID) [PMID 31536960]; BLOC1S2 (IntAct/BioGRID) [PMID 21900206]; C15orf48 (BioGRID) [PMID 27499296]; C1QBP (BioGRID) [PMID 32877691]; C8orf82 (BioGRID) [PMID 32877691]; CCDC90B (BioGRID) [PMID 32877691]; CD53 (BioGRID) [PMID 33961781]; CEP70 (IntAct/BioGRID) [PMID 21900206]; CLPP (BioGRID) [PMID 31056398, 32628020]; COQ9 (BioGRID) [PMID 27499296]; COX15 (BioGRID) [PMID 32877691]; COX7C (BioGRID) [PMID 31536960]; CS (BioGRID) [PMID 32877691]; DNAJA3 (BioGRID) [PMID 33957083].
PAM16 interacts with DNAJC15 (IntAct/BioGRID) [PMID 23263864, 33957083, 33961781]; DNAJC19 (BioGRID) [PMID 20053669, 33957083, 33961781]; DNAJC28 (BioGRID) [PMID 33957083]; DNMT3B (IntAct/BioGRID) [PMID 21900206]; DOT1L (BioGRID) [PMID 35850772]; EFTUD2 (BioGRID) [PMID 28515276]; EIF3C (BioGRID) [PMID 22939629]; ERGIC3 (BioGRID) [PMID 26186194]; EXD2 (BioGRID) [PMID 32877691]; FAM13B (IntAct/BioGRID) [PMID 32203420]; FASTKD5 (BioGRID) [PMID 32877691]; FEZ1 (IntAct/BioGRID/HPRD) [PMID 16169070, 21900206]; FKBP9 (BioGRID) [PMID 31536960]; FOXA1 (BioGRID) [PMID 30572598]; FZR1 (BioGRID) [PMID 33306668]; GATD3 (BioGRID) [PMID 32877691]; GFM1 (BioGRID) [PMID 32877691]; GH1 (IntAct) [PMID 17353931]; GPM6A (IntAct/BioGRID) [PMID 21900206]; GRPEL1 (IntAct) [PMID 23263864]; H4C1 (BioGRID) [PMID 30804502]; H4C11 (BioGRID) [PMID 30804502]; H4C12 (BioGRID) [PMID 30804502]; H4C13 (BioGRID) [PMID 30804502]; H4C14 (BioGRID) [PMID 30804502].
PAM16 interacts with H4C15 (BioGRID) [PMID 30804502]; H4C16 (BioGRID) [PMID 30804502]; H4C2 (BioGRID) [PMID 30804502]; H4C3 (BioGRID) [PMID 30804502]; H4C4 (BioGRID) [PMID 30804502]; H4C5 (BioGRID) [PMID 30804502]; H4C6 (BioGRID) [PMID 30804502]; H4C8 (BioGRID) [PMID 30804502]; H4C9 (BioGRID) [PMID 30804502]; HINT2 (BioGRID) [PMID 32877691]; HNRNPL (BioGRID) [PMID 28611215]; HRAS (BioGRID) [PMID 30639242]; HSPA5 (BioGRID) [PMID 31536960]; HSPA9 (IntAct) [PMID 23263864]; LRPPRC (BioGRID) [PMID 32877691]; MAGEA8 (BioGRID) [PMID 33961781]; MAIP1 (BioGRID) [PMID 27499296]; MAPK6 (BioGRID) [PMID 26972000]; MCU (BioGRID) [PMID 32877691]; MCUB (BioGRID) [PMID 32877691]; MCUR1 (BioGRID) [PMID 32877691]; MDH2 (BioGRID) [PMID 32877691]; MEOX2 (BioGRID) [PMID 32296183]; METTL15 (BioGRID) [PMID 32877691]; METTL17 (BioGRID) [PMID 32877691].
PAM16 interacts with MIX23 (BioGRID) [PMID 27499296]; MME (IntAct/BioGRID) [PMID 28514442]; MRFAP1 (IntAct/BioGRID) [PMID 21900206]; MRPL11 (BioGRID) [PMID 32877691]; MRPL58 (BioGRID) [PMID 32877691]; MRPS26 (BioGRID) [PMID 32877691]; MTARC1 (IntAct/BioGRID) [PMID 27173435]; MTCH2 (BioGRID) [PMID 31536960, 32877691]; MTIF2 (BioGRID) [PMID 32877691]; MTIF3 (BioGRID) [PMID 32877691]; MTNAP1 (BioGRID) [PMID 32877691]; MTRES1 (BioGRID) [PMID 32877691]; MTRF1 (BioGRID) [PMID 32877691]; MTRF1L (BioGRID) [PMID 32877691]; MTRFR (BioGRID) [PMID 32877691]; MYC (BioGRID) [PMID 35013218]; MYCN (BioGRID) [PMID 35013218]; NDUFA2 (BioGRID) [PMID 31536960]; NDUFA4 (BioGRID) [PMID 27499296]; NDUFS4 (BioGRID) [PMID 31536960]; NPY2R (IntAct/BioGRID) [PMID 28514442]; OCIAD1 (BioGRID) [PMID 32877691]; PARL (IntAct/BioGRID) [PMID 31617661]; PCDHA12 (IntAct/BioGRID) [PMID 28514442, 33961781]; PGRMC1 (IntAct/BioGRID) [PMID 21900206].
PAM16 interacts with PHB1 (BioGRID) [PMID 31536960]; PMPCA (BioGRID) [PMID 32877691]; PMPCB (BioGRID) [PMID 32877691]; PTPMT1 (BioGRID) [PMID 27499296]; RANBP6 (IntAct/BioGRID) [PMID 28514442, 33961781]; RHOG (BioGRID) [PMID 31871319]; RPUSD4 (BioGRID) [PMID 32877691]; SCCPDH (BioGRID) [PMID 31536960]; SLC25A29 (IntAct/BioGRID) [PMID 27173435]; SLC25A51 (BioGRID) [PMID 32877691]; SLIRP (BioGRID) [PMID 32877691]; SPACA1 (BioGRID) [PMID 26186194]; SSBP1 (BioGRID) [PMID 32877691]; SURF1 (BioGRID) [PMID 32877691]; TACO1 (BioGRID) [PMID 32877691]; TBRG4 (BioGRID) [PMID 32877691]; TEX29 (BioGRID) [PMID 26186194]; TFB2M (IntAct/BioGRID) [PMID 27173435]; TIMM17A (BioGRID) [PMID 20053669, 23263864]; TIMM17B (IntAct/BioGRID) [PMID 23263864]; TIMM44 (BioGRID) [PMID 22031295]; TMEM70 (BioGRID) [PMID 32877691]; TMOD2 (BioGRID) [PMID 26344197]; TMOD3 (BioGRID) [PMID 26344197]; TRIM25 (BioGRID) [PMID 29117863].
PAM16 interacts with TRUB2 (BioGRID) [PMID 32877691]; TSFM (BioGRID) [PMID 32877691]; TSPAN15 (BioGRID) [PMID 33961781]; TUFM (BioGRID) [PMID 32877691]; VIRMA (BioGRID) [PMID 29507755]; VWA8 (BioGRID) [PMID 32877691]; ZRANB1 (BioGRID) [PMID 35944360].
PAM16 is in a complex with DNAJC15 (IntAct) [PMID 10339406, 14681455, 32074073]; DNAJC19 (IntAct) [PMID 10339406, 14681455, 32074073]; GRPEL1 (IntAct) [PMID 10339406, 14681455, 32074073]; GRPEL2 (IntAct) [PMID 10339406, 14681455, 32074073]; HSPA9 (IntAct) [PMID 10339406, 14681455, 32074073]; ROMO1 (IntAct) [PMID 10339406, 14681455, 32074073]; TIMM17A (IntAct) [PMID 10339406, 14681455, 32074073]; TIMM17B (IntAct) [PMID 10339406, 14681455, 32074073]; TIMM21 (IntAct) [PMID 10339406, 14681455, 32074073]; TIMM23 (IntAct) [PMID 10339406, 14681455, 32074073]; TIMM44 (IntAct) [PMID 10339406, 14681455, 32074073]; TIMM50 (IntAct) [PMID 10339406, 14681455, 32074073].